Organism: Bos taurus
Source: Gene Ontology annotations
Aspect: molecular function
Evidence codes: IBA biological aspect of ancestor; ISS sequence or structural similarity

Genes annotated directly (1):
- DXO (decapping exoribonuclease): enables, IBA; ISS

GO term: mRNA 5'-diphosphatase activity
Catalysis of the removal of a 5' terminal diphosphate from the 5'-triphosphate end of an mRNA, leaving a 5'-monophosphate end.
Identifier: GO:0034353
Parent terms: is a polynucleotide 5'-phosphatase activity; is a pyrophosphatase activity; is a catalytic activity, acting on RNA
